flattened femoral epiphysis
Homo sapiens, Harmonizome dataset HPO Gene-Disease Associations

An abnormal flattening of an epiphysis of femur. (Human Phenotype Ontology, HP_0030289)

Link: http://compbio.charite.de/hpoweb/showterm?id=HP:0030289
Set type: phenotype
Association: gene-phenotype associations by mapping disease genes to disease phenotypes
Measurement: association by data aggregation

Genes (8):
- ACAN (aggrecan)
- COL2A1 (collagen type II alpha 1 chain)
- GNPTG (N-acetylglucosamine-1-phosphate transferase subunit gamma)
- KIF22 (kinesin family member 22)
- SLC26A2 (solute carrier family 26 member 2)
- SLC39A13 (solute carrier family 39 member 13)
- TBX4 (T-box transcription factor 4)
- TRPS1 (transcriptional repressor GATA binding 1)
